# C21orf91

Organism: Homo sapiens
Source: miEAA, miRTarBase mature

microRNAs (43):
hsa-miR-100-5p, hsa-miR-1183, hsa-miR-1911-5p, hsa-miR-192-5p, hsa-miR-200b-3p, hsa-miR-200c-3p, hsa-miR-224-5p, hsa-miR-2682-3p, hsa-miR-29a-3p, hsa-miR-29b-3p, hsa-miR-29c-3p, hsa-miR-3065-3p, hsa-miR-3123, hsa-miR-3152-5p, hsa-miR-32-5p, hsa-miR-374c-5p, hsa-miR-377-3p, hsa-miR-3925-5p, hsa-miR-4263, hsa-miR-429, hsa-miR-4480, hsa-miR-4662a-5p, hsa-miR-4694-3p, hsa-miR-4698, hsa-miR-4724-5p,
hsa-miR-4732-5p, hsa-miR-4799-5p, hsa-miR-4999-3p, hsa-miR-561-3p, hsa-miR-576-5p, hsa-miR-595, hsa-miR-624-5p, hsa-miR-634, hsa-miR-6513-3p, hsa-miR-655-3p, hsa-miR-6781-3p, hsa-miR-6832-5p, hsa-miR-6836-3p, hsa-miR-7850-5p, hsa-miR-8084, hsa-miR-8485, hsa-miR-92a-3p, hsa-miR-92b-3p
